PMC8751314-13024 2021 510 MOESM3 ESM.xlsx-Down Regulated-Gene Symbol
Homo sapiens, Enrichr library Rummagene signatures

Study: PMC8751314
Set type: gene sets mined from supplementary tables of open-access papers
Resource: https://rummagene.com/

Labelled down (1798):
SPSB1, HSDL2, AIP, MTMR10, YPEL5, PCDHB2, AMH, PCGF3, ANGPTL2, HIBCH, PRDX2, OR2L13, BAMBI, KBTBD4, DENR, TGFBR3L, SSB, PIERCE2, TMA7B, RPIA, RPL5, NDUFA3, DNAJB2, DDX23, SELENOH,
UBE2A, RBM4, GSTM5, ATP2A1, NAPA, FAM174A, CHMP6, FRAT2, UBAP1L, PSME1, OMG, AHSA1, PFDN6, PAF1, MYL6, FOXD3, RASL11B, GSK3A, FAM50A, NDUFAF7, TAS2R31, PCDHA9, USE1, PYM1, NHLH2,
BAX, TPBG, RPS8, GPM6B, QRICH1, ST3GAL5, SH2D3C, SKP1, RPP25L, ARID5A, SETD1A, TANC1, E2F4, SMN2, NOG, CHAC1, CYB561D1, GPRASP1, PAGR1, RPL22, HMG20B, LYSMD2, NLRP2, PCDHB15, MRPL41,
ANTXR2, SSBP3, CEP89, KYAT1, BCL2L2, ACTR10, RCOR2, PRDM13, GTF2A2, SMPD2, LLGL1, NDUFB1, ARAF, VSTM2B, TAS2R43, RPL19, LPCAT4, NELFB, DNAJA1, CHMP2B, SPSB3, NOL11, TNNI1, VPS50, CACNG7,
ELAVL4, MT1X, CABP1, COPS9, GPR173, AAMP, ILKAP, SNRPE, TSR2, TMEM141, ATF3, EIF4ENIF1, RTN4RL2, TMEM178A, XRCC6, SHLD1, GNG5B, TFDP1, HMGCL, CUEDC2, H4C6, AKR7A2, POLR2G, CFAP44, CTBS,
PNPLA2, SERF2, ORMDL3, ARPC5L, CRYZ, CHTF8, BRSK1, CCDC71, PRDX5, MMP14, RPS10, ANXA2, BRIX1, TFG, SRSF6, INO80E, BLOC1S1, CHRM4, RNPEPL1, TAS2R36, ITFG1, MREG, FIGNL1, CBX8, CYP2C9,
LRRC55, SDF2L1, CAPZA2, DOLK, ENO3, E4F1, GTPBP2, SRA1, TMA7, PCDHB14, ACSF2, EWSR1, EIF6, EIF1, DPCD, NGFR, PRPF31, CHMP4BP1, MEX3C, STMN3, RPS14, TCAP, TCF15, RTL1, UNG,
AKAP17A, CDR2, OTX2, ACTL6B, ATP5PF, UTP18, DYNLRB1, ULBP3, RNF208, UBL7, DNAJC12, C1R, NCAPG2, SLC25A12, ITM2C, DNAJB9, PIGB, PARD6G, FKBP3, TM9SF1, GLT8D1, GMEB2, EYA2, EML3, HIGD2A,
TSPAN15, EPOP, SCRN2, PARM1, MLLT10, PRRC2A, PHOX2A, STMN1, HSPA1L, RPL36A, NELFA, FHIP2B, PPIA, ARVCF, CPNE2, TAS2R46, THSD7B, MAML3, CARS1, CCZ1, MNAT1, TLX3, SERTAD1, PENK, ZNF274,
STX1A, CORO1B, ULBP1, SPAG7, RANBP3, CNPY3, HS3ST5, SPAG16, EBF3, UGT8, DPY19L1, ATP6V0E1, PPFIA4, HTRA2, ZFR2, DLG4, PPP1R3C, ACADM, ZDHHC7, ENC1, DYNLT1, ID1, HSPA1B, HMGN2, ATP5F1EP2,
CDK5RAP3, COX5B, SLC25A24, PXN, TYW1, CSNK1D, WFIKKN1, AARS2, PHLDA3, PCDHGA5, FAM3C, REX1BD, UBA2, GRM6, ZFTRAF1, GPKOW, ISL2, HTATSF1, PDIA3, SLC30A1, STK33, YIPF3, PHB2, ZNF329, ZNF579,
MPHOSPH10, MOB3C, RTL8B, OSTC, CARD19, ATG4B, FAU, DCP2, PKDCC, CCDC167, SCYL1, SERPINE2, ZNF575, TTYH2, SATB2, GOLGA2, CHRNB4, NABP1, TSKU, TMSB4X, MRPS18A, MRFAP1L1, RPL13, HAGH, AKAP10,
MAD2L1BP, COMMD9, ECI2, IGFLR1, TMEM59L, RADIL, PCSK1, SRSF3, ZBTB22, MORN3, ACOT1, ANAPC11, ELOVL1, PRELID3B, ZNF516, JKAMP, SDK1, OGFR, DMRT3, ENHO, NDUFAF8, SCOC, LEO1, BNIP1, RPL39,
HDAC9, CSNK2A1, POLR2J2, NR2F6, EIF3K, MMUT, GFRA1, ADAMTS7, CHST7, PTPRT, NDUFB3, CSNK2A3, MRPL12, ATP1B2, TMEFF1, TMEM50B, COX6B1, MSS51, H4C16, GSTM2, EHBP1L1, ERCC3, MCTS1, TMEM88, ACOT2,
MAD1L1, CLEC11A, CDK14, SOX2, ADAMTS13, CDKN2AIP, GTF2E2, CXXC4, MRFAP1, WDR45B, TUBB2B, PPP1R15A, UBB, ID3, RND3, POU2F2, MED27, SCARA3, MED18, DCAF13, CYB5A, H4C3, GALNT3, ZNF428, RNF114,
RPL27, KIF5B, MUL1, DNASE1L2, ZNF880, DOCK10, ECI1, TEDC1, CRTC2, RALGDS, ATP5IF1, PCBD1, KREMEN1, LSM6, TSFM, PCDHB11, SLC38A10, S1PR3, SHPK, COX8A, CEACAM5, BTBD17, CCDC59, IFI27L2, HMGN1,
FEZ2, ZNF679, AKAP17BP, CMTM7, MZT2B, SCRT1, TMEM203, ZNF182, RPLP2, TPK1, SAP18, SMYD3, BANF1, IFI27, STON1-GTF2A1L, CALCRL, CALML4, DCP1B, SLC35B1, RFNG, FAM110A, GALR3, TBCA, CTDP1, RBM42,
GAP43, SKOR2, HIGD1A, PNKD, RPL13A, AKR7L, FKTN, NDUFA11, ZDHHC11, TOMM34, ME2, RPL26, TRA2A, PTGDS, GALNT11, MTFR1L, GMNN, HNRNPDL, KLHL2, MCM7, PIBF1, SLC61A1, NME5, GLIPR2, ABHD17A,
ARPP21, LMAN1, TXN, ZCCHC18, ARRB2, PCDHB13, STK39, NSDHL, JUN, EAPP, CETN2, CNTROB, KRI1, LGI1, CNTN2, TRIT1, OTUB1, B9D1, SWI5, ULBP2, PLIN2, RFXANK, THAP11, ARL6IP5, TMEM256,
CDKL3, CDO1, FBXO17, H4C8, PLEKHA5, DDX3X, NODAL, ARRDC4, BTG1, BLOC1S2, ATOX1, EEIG2, PRDM8, GPX4, H4C5, KATNA1, ADNP2, GFM2, PSG6, SH3BGRL3, ZFP28, RPL3, THBS3, FIZ1, PCDHGB8P,
SHMT2, FDFT1, TICAM2, CPXM1, GPRC5C, ACTL6A, GOLGA7B, BBC3, EHMT1, PREP, COQ5, CAPNS1, SH3BP5L, MICU1, PTCHD4, CCDC163, RAB31, NPTX2, MAP2K5, DPF2, GORASP2, NECTIN3, COX16, PXMP2, MRPL16,
TRAF2, PPP2R5B, GSTM1, GTF3C6, IER2, H4C13, CITED2, CPT2, BCKDHA, ZMYND19, TDRD7, POLR2C, CCDC51, STX8, RTBDN, WDR7, GALE, RPL27A, NEDD4L, SF3B4, SANBR, STON1, LENG9, TMEM132C, GPR35,
MSMO1, FOXO4, PPP1R17, SERTAD3, THAP12, ZMAT5, SRSF4, KCTD9, RHEBL1, NAA11, CAVIN3, CCDC12, SLC35A1, UNC5D, CEACAM6, BORCS8, CALB1, CNGA4, BRF2, MLST8, KCTD11, PDCD5, ZNF444, SMAD1, GPHN,
INHBE, NIF3L1, SESN1, ATP1B1, H4C9, HERPUD1, RPS21, PTPN23, NARF, CSAD, ACVR1, RPRM, GPR39, LSM14B, RD3, NTHL1, NUDT1, HNRNPUL2, CBX4, MROH8, PCOLCE2, RPS24, TAS2R50, FBH1, QPCTL,
LYPD6B, TXNL1, NDUFB11, SAT1, GUCA1B, SEPHS1, SPATA18, MARCKSL1, LRRC26, PPP1R35, PAICS, PRSS27, SMG9, ROBO3, MED10, EMILIN3, MAPK12, CST3, COG7, PRSS12, ANKZF1, MRPL14, CMTM3, HSD17B10, IFT81,
HDAC8, MRPL39, ACAP3, CEACAM1, PDE8A, KCNG2, TBCB, NCBP2, PRDX1, RAD17, RPL11, REM2, MT-CO1, PPP1CA, PLA2G15, DNAJC8, SYT11, RAB8A, LEPR, CYGB, RBM10, CDK5, AURKAIP1, NREP, OR2L3,
TUBA1C, ECHS1, RPL18A, ARHGDIB, PSG8, MRPL58, LMNB1, RPS6KB2, OR2L2, GNB1L, PTS, APCDD1, CASP6, DPP10, NGDN, PPDPF, GJC2, OSTF1, SP2, COX6A1, RHOT2, RABAC1, ZNF593, CCDC124, GAR1,
AKR1B1, GLA, ECHDC3, MSC, MT2A, GEMIN2, TAB1, POU4F1, NAP1L4, PRPF40B, FXR2, ANKLE1, NLRC4, BCCIP, ATG4C, CYP2C19, RBIS, TP53I13, LEF1, SYCE1L, LGI2, LYPD1, CASP3, CES3, HIBADH,
TIGD3, ZCCHC2, PLK4, ERCC5, ZNF22, CDC26, INSM1, NUDT5, RUSC1, DUS2, B3GAT3, FAM43A, WBP4, SRSF8, MGST3, HPS6, ISOC2, NFKBIZ, ELAC1, KAT5, TFDP3, COMMD6, CCNJL, MSRB1, CNPPD1,
NOAZFP, MOSPD3, H4C11, GCSAM, MAB21L1, COL13A1, PROCA1, KRT10, SRRT, DAGLB, CYP26A1, MTX2, AXIN1, CENPV, PAXIP1, MFAP1, VAX2, OXSR1, TGFBR2, TNFRSF10A, NAA38, TAGLN3, LIN7B, BUD31, GGACT,
NMNAT1, MRPL57, CNTFR, TACR1, PRPSAP1, H4C4, SRI, CZIB, NLRP7, IDS, TBK1, XKR8, PUDP, MT-ND3, PHLPP1, LAG3, CNDP2, KANK1, SDCCAG8, FASTK, UQCR10, TAB2, FAM181B, UBL5, VBP1,
RMC1, PCGF1, NXF1, ATG101, CIAO2A, VWA5A, ALDH8A1, HPRT1, PCDHB12, UTP3, PPP1R14A, NPFF, SNX33, TNFRSF10D, TMEM102, NQO1, UBALD2, DPPA4, ETV2, RAB4B, GDI1, GAL3ST4, METTL3, SNRNP70, CHRNE,
GRK5, INAFM1, PP2D1, GINS3, TPPP3, HMGN3, PMF1-BGLAP, LRIF1, TMEM107, CNOT3, TRAM1L1, SLC17A7, PSPC1, RAB20, MORF4L1, UXT, DNAJB5, BCAR3, NCALD, OST4, SYNPO, PPP1R21, ZC3HC1, MAEA, NFE2L2,
PMAIP1, COIL, RB1, REEP3, KLF10, DCAF15, KLC2, RPS26P11, KIF16B, RIPPLY2, NDUFS7, SELENOS, UBE2J2, PFN1, ETHE1, LRRC3B, NXPH2, NEUROD1, PARS2, S100A11, TSPYL2, LRFN2, RPL6, LYSET, PEX14,
RGS10, ALDOC, HNRNPA3, SNX7, KLC4, CNTNAP4, ALKBH7, VPS37B, PCTP, INPP5E, LAMTOR4, RPL28, DNTTIP1, SHOX2, CNTNAP1, DGKA, ADAM12, PRR22, PTMS, CHGA, PRPF19, KMT5C, BTG2, GRM8, RHBDL1,
PGPEP1, DYNLL1, IFI27L1, RAB35, KLHDC9, PPM1D, LRRC42, EID2, PFN2, SEPHS2, MRPL27, STAT6, PHF23, PCDHGB1, MRPL52, CA11, TNFAIP1, TAF6L, CTDSP2, DERA, MOSPD1, H4C1, PLPP7, CNOT8, NDUFA8,
ADRA2A, CBX7, FXYD7, RPL8, ABT1, ASB18, PYGO2, SEMA3D, CMTM8, ZMYM5, RPL26L1, AKAP8, CAMKV, TNFRSF19, CKB, TARBP2, MED11, NANOS1, NARS1, PCDH20, SBNO2, IGF2BP2, WDR44, NTF3, NT5C,
DUSP1, IER5L, STX2, TAS2R45, SOX15, CORO2B, FANCL, SUPT20H, SIGIRR, RXYLT1, SPATS2L, MYL1, ZGLP1, TXNL4A, ECH1, POPDC1, RANGRF, PCDHB8, SNRPA, SYF2, U2AF1, LTB4R, UNK, VPS4B, IFT20,
SRSF7, MID1, ABCB8, XRN2, SMYD5, SCGN, JUND, NHLH1, PAIP2, PRKCG, REC8, ERF, SRSF9, RPS7, SREBF1, SNX17, NUDT16L1, H4C2, LACTB2, CTXN3, CYSLTR2, TNFRSF10B, PMVK, RTN4IP1, RHOB,
NLGN1, TRIM50, MT-CO2, GAS2, BICRA, MED30, CCR10, EFS, CTSL, NGRN, ANO4, HNRNPU, ZNF655, COX17, SYNPR, THY1, TAS2R30, HNRNPAB, SIX1, PIGO, RALY, IRX1, SNRPB, SEC61B, MISP,
ACD, RPS12, SDC2, EEF1AKMT1, RPS27L, LSS, NUDT2, PPM1M, DPP7, TAS2R19, FBXL15, NDUFB2, CTXN1, ROR2, NCSTN, ARHGEF26, GTF2B, SFXN5, BAG3, TRIM65, CDH9, XRCC4, RPL21, TAF15, MZT2A,
RAB3IL1, CFDP1, CCDC28B, NECTIN2, PDIA4, TOMM6, PCDHB16, PCDHGA9, RPS26, CAVIN4, ING4, CEL, PIM2, GNAT3, RARA, POMP, WIPI1, UBE2E3, PLCB3, CFAP20, GATB, PPP1R1A, RTL8C, RPL24, RIPK1,
PLXNB3, RBM17, ALAD, ARF5, PSG4, RMND1, PTMA, RASD1, WDR24, EPS8L1, HNRNPR, YAE1, NDRG1, RAB3A, C2CD5, RBFA, GALNT16, NDUFS5, NFATC1, BCAS2, PSKH1, H4C12, H4C14, CAAP1, KLHL1,
RCC1L, UBA52, EIF4A1, OLIG1, PAFAH1B3, H4C15, NR3C1, NDUFB7, PSMB3, RPS17, BAZ1A, NEUROG2, CHCHD7, PRKAR1A, PPP4C, SNRPC, MAP2K1, GNG3, UBA3, PKIG, COPE, PPID, HGSNAT, NDUFB6, DPM1,
GREM2, ELOA, MYCN, PDK2, TAS2R33, DEDD, RPS11, CCT5, LMO3, CBX1, RTN4R, HLX, CTU1, POU3F2, OR2L8, TSPAN31, CIB1, FDPS, CIAO2B, BTF3, PCDHGA2, WSB1, TDP2, PACC1, ZNF784,
HOMER3, SPATC1L, MAGEH1, RPS19, LDLRAD3, SRP9, HSPB1, TMEM101, TAS2R14, SSBP1, INTS9, NUP62, HOXB2, LAMTOR5, TMEM54, TMUB2, UBE3D, LRRN1, NKX6-2, KLF16, PARP2, CTSV, PIWIL4, FBXL6, DBI,
FAM171A2, HMGCS1, DMRTA1, MICU2, ADAT3, RELCH, ADM2, FECH, LRCH4, BRINP1, CD2BP2, ADAMTSL3, SUSD2, TMEM128, ARX, ZNF454, CDKN1A, EIF4EBP1, BRME1, DCAF12L1, DCTN3, TMEM161A, AMY2B, TNFRSF10C, ADPRS,
SWSAP1, AUH, LRRC61, ANXA2P2, ATP9B, POGLUT2, ASCL1, PRDX3, MANSC1, MFSD1, MACROD1, POU3F1, HRK, TRIAP1, CCM2, PPP1R14B, ADCYAP1, STX16, RPL10A, GP6, CYCS, TRMT10A, BLOC1S4, RAD23A, SCHIP1,
KLHL41, HIRA, HSPA1A, MRTFA, TMUB1, CEBPB, SCAF4, NDST3, GATD1, RBM6, MED22, TAMALIN, BCL7B, PMF1, TAF7, NIT1, IRAK1BP1, YIPF2, UNC50, MPPED2, YJU2, PNPT1, DUSP10, PCDHA10, TYW1B,
AKR7A3, HIRIP3, NHP2, COMMD4, LENG8, LAMA4, ABCA1, ZNF628, PRLHR, BRK1, MLEC, TIMM10B, FZD1, RBM22, CER1, CADM1, CFAP298, MRPL54, ENTR1, FJX1, CFL1, TUBG1, ROMO1, CEACAM7, PFKFB3,
DCAF6, ARHGDIA, ARL6IP6, HIGD2B, CDKN1B, HDAC2, ZNF486, SMARCB1, CRIP2, SS18L2, DLK1, ERP29, ADAM8, RTRAF, COX4I1, SMNDC1, TOLLIP, KIT, MIF, LOXL3, CLASRP, PRIM2, BABAM2, PBXIP1, OR2L5,
DEPDC7, SARNP, RRAGA, UBE2E1, TRMT11, HRC, PITPNB, ZCCHC12, THBS4, CUTA, DNAL4, AMY1A, NYAP1, NCOA5, COPS7A, BPGM, ARF4, CHMP4B, KIFBP, VASP, HSPA5, PIK3IP1, LARS2, PSG1, RPUSD2,
INKA2, PRPSAP2, IL34, RBP1, CXCR4, VSTM2L, RALA, NOP10, NDUFA7, NDN, DDX28, ARL4D, TGFB3, NXPH4, ZBTB17, OARD1, ISCU, RPL34, SPON2, ERI3, DRG2, SYCP2L, DIO2, LSM1, DCBLD2,
GTF3C5, SOD1, ANP32B, SPACA9, FAM186B, ASIC4, CDKN2D, NCBP2L, ZSCAN21, ZNRD2, CILP2, DTNBP1, HMX1, PCDHGA6, KHK, MLLT11, COMMD3, GON7, G6PD, SGTA, FZD8, SDHB, ATP5ME, TOR4A, PUSL1,
SST, ERH, PHB1, PLA2G6, MRPL23, RPSA, ATN1, ORAI3, RIPOR2, PRMT8, CYBC1, ADAMTS9, PEX7, SAC3D1, TNFSF9, UQCC4, VMAC, NETO1, UCKL1, GABARAPL2, UQCRQ, SCRIB, SLC25A29, BOLA1, GORAB,
RPL38, NPB, RAMAC, ATP6V1G1, DRGX, IWS1, NPHP1, PSG9, CABP7, STAC2, COA3, GCDH, POLR2I, GNAI1, RPS28, HRH3, TGFBI, FOXD1, SMARCD2, QTRT1, CDK2AP2, RPS27, RAI14, HNRNPA0, SECISBP2,
PLAG1, POP5, CHCHD2, ELAPOR2, CAMKMT, HSBP1, KMT5A, TIMM17A, AMY2A, RPS9, ATP5F1E, POU4F2, ILK, A4GALT, MAP3K11, CYP26B1, HAUS7, RBM4B, TUBA1B, CYP2C18, SESN2, NOS1AP, BTBD1, KCTD5, TMCO6,
ZNF722, BTG3, RPL18, SLC9D1, IDH3G, GADD45A, BMP3, PDE7A, MYL6B, TMEM160, AMY1C, NAT9, BOLA3, BAD, TBP, BSDC1, BORCS6, TRIB3, SUCLG1, CFAP46, VWC2, TMED9, UST, FUNDC2, BBS7,
PPP1R12A, PHC2, SPTSSB, POLR2J, RPL36, ATP6V1B2, TNC, CBX3, IGDCC3, SAT2, STEEP1, ARL8A, PSMB6, MRPL49, LAMTOR2, P2RX3, GEMIN8, ARHGEF6, CDHR3, ADRA1B, VCF1, GRIK1, COX6C, SLC4A1AP, FMN2,
EGLN2, MANF, TBPL1, RPS20, ZRANB1, SMG8, XPC, COMMD10, CCNL1, TMSB15A, DRD2, CELF3, ELFN1, H2AZ1, FAM32A, XXYLT1, UQCR11, RPS5, NAA10, RTTN, PDHB, TAGLN2, ASIC3, SLC45A3, SLC25A22,
PIWIL2, PCDHGA10, BUD13, NAT14, RAB11B, SLC52A1, GNG5, SBDS, FAM20C, DNAAF2, SIVA1, IARS2, PPIL1, SIAE, DCAF12L2, SDCBP, SNN, LRRC23, TLE1, CCDC106, TYW3, HRAS, MBD2, LOXL1, DEF8,
STMN4, ENKD1, TRIP4, ABHD13, OPN1SW, NAB2, GPX1, TXN2, ZFHX4, RBX1, TMEM129, PCYOX1L, PDRG1, MAP1LC3A, RPL9, KY, CPS1, PRKG2, SELENOW, PTGR3, ANKS3, CCDC17, NDUFA1, IKBIP, RPL37AP8,
HINT1, LPAR3, COG3, VPS9D1, NDUFAF1, CRELD2, UPF2, RASSF1, RPSA2, IER5, IQCC, ATP5MF, PAFAH2, CPE, SLC9A9, CRABP1, TMEM258, HNRNPH3, NRN1, NDUFA6, SEMA3F, SSC5D, S100A13, RANBP2, BET1,
BLMH, ZNF735, TUBB2A, NKAIN4, ZBTB12, GOLT1B, CNN3, PIN4, MSANTD3-TMEFF1, TRIP6, ZNF506, HCCS, MAP7D1, INTS15, CCDC177, SPSB2, C1GALT1C1, MNX1, MYO15B, MIEN1, DPP6, HPF1, DLL3, RTN4RL1, NPRL2,
ZDHHC11B, B4GALNT4, TOMM7, TBC1D7, CDR2L, RAB13, H1-10, SPA17, PFDN5, CPSF7, RPL7A, PCDHGA3, GABPB1, NDUFS4, RPL30, SDHAF1, SMIM20, SLC75A1, CWC22, KCTD8, PSG7, ZDHHC3, DEXI, MARCKS, TSG101,
SPINDOC, ATP5PD, TMEM100, UBAC1, PSENEN, DDIT4, PANK4, TAS2R20, CRIM1, EDF1, COXFA4, CCDC107, EIF2S1, IFNGR1, ATXN10, PPP2R2A, TUBB4B, PIRT, CEP290, ARMH3, CAPN10, EFNA2, CBFB, GNAI2, MAN2C1,
PSPH, RNF44, GADD45G, ARHGEF25, JUNB, ENDOV, GPR3, CHCHD2P9, LTV1, SLC52A2, POLR2J3, MRPL24, CADM4, RAMACL, MGMT, MRPL18, DUSP16, PAQR6, ZNF711, CD151, TRAF4, HSPBP1, LRSAM1, MUC6, RPL37A,
SLC71A2, NAIF1, FRMPD1, COMMD1, STUM, DOK6, NDUFB8, PRAF2, ILF2, XRCC1, RPS6KL1, MICOS13, SF3B5, RAD23B, ZNF32, FIS1, CCZ1B, RAB24, SLC35G2, TGFB1I1, XRRA1, CHCHD5, RPS13, MGST2, ZNF667,
PCSK1N, BCL7A, MOAP1, C1QL1, MRPL48, IRS4, PABIR2, GPC2, TMX3, MKNK1, TSTD1, GNRHR, MCMBP, TMEM79, MRPL28, HADHB, PTN, GRM2, POLR2L, EZR, RPL35A, UNCX, NECAB2, SMN1, CNKSR1,
GDPD3, NEUROG1, TADA3, SOD2, NUDT8, SRPX, TDRP, METAP1D, TMX1, MALT1, MRPL53, NEK11, PPP1R8, TXNIP, FBXO15, TBC1D15, ARHGEF1, RAB3GAP1, NCBP2AS2, DPYD, TLX1, RUVBL1, PDLIM7, HEG1, RBM48,
HS3ST2, ACSF3, IFT43, HMGB2, KCNIP2, SH3BGRL, CALM2, ZNF768, ATP5MC3, AMY1B, PDZD4, TTLL1, NAALADL2, ZFAND3, NAAA, ZNF354C, CNTN4, H2BC18, DERPC, HSPA2, RAB5C, EBF2, PPP1R3F, SORBS3, COX6B2,
NPR2, PHPT1, CLPP, PHLDA1, CYYR1, OXR1, ATF4, RTL8A, CHRD, TMSB10, LYSMD4, TRIP10, SMPDL3A, PMEL, CSK, FGFBP3, SERPING1, RPS3A, PLEKHJ1, PSG3, PYCR2, FKBP4, PLCL2
